Organism: Homo sapiens
Source: DSigDB
Evidence: text mining of abstracts

Genes named with it (82):
- XDH (xanthine dehydrogenase): PMID 21516364, 22577491, 22622455, 20388698, 22212954
- MAOB (monoamine oxidase B): PMID 19744554, 19744554, 20045397, 20609302, 23021477, 23021477
- TARBP2 (TARBP2 subunit of RISC loading complex): PMID 21221840, 20198454, 21883497, 23598255, 22029782, 19946757
- CYLD (CYLD lysine 63 deubiquitinase): PMID 20552996, 22341981, 22562345, 22688359, 21121310, 23861177
- NUCLEOLIN (nucleolin multifunctional protein): PMID 23516525, 24626841, 24626841, 24804307, 24804307
- NOC2L (NOC2 like nucleolar associated transcriptional repressor): PMID 24980473, 24287668, 24555353, 23995604, 21782499
- IRF6 (interferon regulatory factor 6): PMID 20589745, 24508370, 22139505, 21963524, 19895668
- DECR1 (2,4-dienoyl-CoA reductase 1): PMID 20865164, 21117892, 21781350, 22281742, 24885079, 22802654
- JUP (junction plakoglobin): PMID 21254280, 19540097, 22391793, 24520968, 21660532, 21516457
- SLC7A1 (solute carrier family 7 member 1): PMID 23433555, 20698687, 19462160, 19914399, 20417183, 22154142
- DNER (delta/notch like EGF repeat containing): PMID 21258687, 19836880, 23142012, 22464586, 23589235, 20080342
- CYCS (cytochrome c, somatic): PMID 23466333, 21704098, 21724849, 21279427, 21516364, 23263852
- LNPEP (leucyl and cystinyl aminopeptidase): PMID 22322880, 22356908, 22356908, 21870631, 23306287
- SNRPB (small nuclear ribonucleoprotein polypeptides B and B1): PMID 22311589, 20231053, 22406852, 24710619, 24555327, 21215984
- NSG1 (neuronal vesicle trafficking associated 1): PMID 23981410, 24453115, 22542671, 24756312, 23617440, 23263852
- SERPINB2 (serpin family B member 2): PMID 21280128, 21280127, 24149444, 24149444, 23231781
- ALB (albumin): PMID 23281286, 23647192, 23325402, 21975221, 25024574, 24937398
- ISYNA1 (inositol-3-phosphate synthase 1): PMID 21512103, 21512103, 25018322, 25018322, 22174044, 22174044
- CFB (complement factor B): PMID 24006997, 19130274, 24700649, 23562448, 24787746, 24259443
- HSPA5 (heat shock protein family A (Hsp70) member 5): PMID 23161089, 22342161, 22342161, 23934647, 23948121
- BCR (BCR activator of RhoGEF and GTPase): PMID 23156789, 19067203, 20473633, 23618902, 21302528
- DDR2 (discoidin domain receptor tyrosine kinase 2): PMID 22273182, 22045815, 20012899, 21830807, 21300668
- PLXNA3 (plexin A3): PMID 20717553, 23886800, 23719851, 23543329, 22033425, 24279903
- MAPK3 (mitogen-activated protein kinase 3): PMID 22427945, 20735995, 22179285, 20648640, 20152896, 21300668
- IL6 (interleukin 6): PMID 19815061, 20589745, 24744764, 24576911, 24576911, 22194160
- CYGB (cytoglobin): PMID 23787754, 21744850, 21080695, 20333538, 24490150, 24191678
- HSD17B6 (hydroxysteroid 17-beta dehydrogenase 6): PMID 23472672, 22434909, 21051227, 22669418, 24286289, 24771559
- TNF (tumor necrosis factor): PMID 23408160, 24603521, 24469401, 22472292, 23817325, 19895668
- HEBP1 (heme binding protein 1): PMID 22591558, 22245093, 23721876, 22982731, 21384399, 23764462
- LDHA (lactate dehydrogenase A): PMID 22608436, 23816337, 21650214, 20460148, 22097465, 19636592
- ABCA1 (ATP binding cassette subfamily A member 1): PMID 20937724, 20589745, 23721876, 23811825, 21384399, 21384399
- MRPL23 (mitochondrial ribosomal protein L23): PMID 21333719, 23353026, 19932157, 23934647, 20188756
- GOLIM4 (golgi integral membrane protein 4): PMID 22267811, 23761068, 20130081, 20130081, 23280773, 23280773
- ATP1B1 (ATPase Na+/K+ transporting subunit beta 1): PMID 24034812, 24957128, 24064929, 24614235, 22457822, 22391793
- REXO1L1P (REXO1 like 1, pseudogene): PMID 20411106, 24287009, 23479319, 24007815, 23764462, 20814075
- TYR (tyrosinase): PMID 22347877, 23454218, 24159307, 20691784, 22447575
- NDUFA5 (NADH:ubiquinone oxidoreductase subunit A5): PMID 21781350, 21196222, 22669418, 22802654, 20180116, 22228732
- PRDX2 (peroxiredoxin 2): PMID 23435237, 22007749, 20176619, 21390367, 21390367, 22995398
- GPX1 (glutathione peroxidase 1): PMID 23177007, 22154142, 20018346, 21918714, 22099513, 23431039
- INS (insulin): PMID 20734864, 22007189, 22072339, 23372018, 22933107, 21654091
- SOD1 (superoxide dismutase 1): PMID 22072507, 23256947, 19835962, 19818880, 22909296, 23461587
- CYREN (cell cycle regulator of NHEJ): PMID 20600598, 22434695, 22064945, 21495676, 22447645, 22531731
- SLC1A2 (solute carrier family 1 member 2): PMID 22391793, 22488924, 24469401, 22645130, 24782323
- F3 (coagulation factor III, tissue factor): PMID 21782896, 25018292, 24263125, 23146871, 21465633, 24703374
- SRM (spermidine synthase): PMID 21211818, 21563701, 19773117, 19910018, 22736211
- IGFBP1 (insulin like growth factor binding protein 1): PMID 22190260, 22190260, 20946545, 21402727, 21402727
- ATP8A2 (ATPase phospholipid transporting 8A2): PMID 23395780, 22843243, 23495240, 22789722, 24957128, 20800605
- HBB (hemoglobin subunit beta): PMID 20619443, 21871921, 24150093, 21601843, 22355248, 22001219
- CHMP2B (charged multivesicular body protein 2B): PMID 24795636, 23996061, 22992462, 20089134, 22492739, 20635692
- KRT6B (keratin 6B): PMID 23246727, 23292199, 23526196, 23398808, 21865291
- SLC25A20 (solute carrier family 25 member 20): PMID 23803537, 20878971, 23052465, 24517002, 22584233, 23220429
- ROS1 (ROS proto-oncogene 1, receptor tyrosine kinase): PMID 23868850, 19882348, 23816337, 19815061, 21856324, 20080171
- ATP2C1 (ATPase secretory pathway Ca2+ transporting 1): PMID 22493290, 22493290, 20981470, 22341972, 24209443
- MPO (myeloperoxidase): PMID 23920362, 20432654, 20131085, 19882108, 20117880, 20042288
- PDC (phosducin): PMID 23176449, 20039731, 20370837, 21951417, 22363328, 24244312
- GFAP (glial fibrillary acidic protein): PMID 22724654, 19486493, 24060432, 20963817, 24614979, 23832297
- HMOX1 (heme oxygenase 1): PMID 20148700, 24614979, 23832297, 23171578, 21963524, 22281203
- GCH1 (GTP cyclohydrolase 1): PMID 22085607, 21333719, 20045397, 20224926, 20703313, 20798247
- SOD2 (superoxide dismutase 2): PMID 21221840, 23948882, 21169227, 22102021, 24955214, 20976160
- RHO (rhodopsin): PMID 20596255, 20815052, 20808732, 22213133, 22573611, 22434640
- SLC30A10 (solute carrier family 30 member 10): PMID 24599576, 23357421, 22341971, 23757263, 19843304, 24576911
- WDTC1 (WD and tetratricopeptide repeats 1): PMID 20124694, 22068499, 20180116, 22266671, 23760818
- HFE (homeostatic iron regulator): PMID 21229405, 23705020, 23705020, 22074419, 22074419, 21479832
- TXN (thioredoxin): PMID 23623075, 22092496, 24381172, 21275772, 21865291
- ATP13A2 (ATPase cation transporting 13A2): PMID 20070462, 22457822, 22457822, 22361905, 21724849, 24790577
- CA3 (carbonic anhydrase 3): PMID 22649049, 22995778, 23220429, 21925279, 23999853
- SLC39A8 (solute carrier family 39 member 8): PMID 22714560, 21172401, 22318508, 23598904, 23598904, 25007852
- TRAPPC9 (trafficking protein particle complex subunit 9): PMID 20176068, 20096348, 24191461, 24342359, 22236074, 21494824
- PAH (phenylalanine hydroxylase): PMID 19882108, 21751579, 21514997, 20934253, 21913504
- ACHE (acetylcholinesterase (Yt blood group)): PMID 22094101, 22154916, 24885898, 24599255, 23618923, 22684284
- CASP3 (caspase 3): PMID 19815061, 22190225, 20070537, 22975163, 22975163, 21704098
- F9 (coagulation factor IX): PMID 24852238, 23337085, 21280128, 20014041, 20627053, 21280127
- AURKB (aurora kinase B): PMID 25084658, 20124694, 24286289, 20661013, 23811825
- HESX1 (HESX homeobox 1): PMID 22407947, 22732189, 20963817, 23718074, 24338101
- TBX1 (T-box transcription factor 1): PMID 24477791, 21293813, 20080058, 22677015, 22113061, 19931485
- PRL (prolactin): PMID 22001219, 22178737, 21619835, 20851451, 23322284, 24706974
- SLC6A3 (solute carrier family 6 member 3): PMID 20029834, 22449212, 20338686, 20415606, 22479410, 20963817
- EPHB2 (EPH receptor B2): PMID 20735995, 20589745, 23516525, 24782323, 24787138
- IGLL3P (immunoglobulin lambda like polypeptide 3, pseudogene): PMID 22542257, 24912024, 22139297, 23342224, 23475372
- SLC11A1 (solute carrier family 11 member 1): PMID 21183572, 20228245, 20228245, 22992462, 24571269, 20015678
- CP (ceruloplasmin): PMID 20221652, 24763709, 22010243, 21346125, 21346125, 22705879
- HTT (huntingtin): PMID 22191580, 22363539, 21963226, 20547568, 20547568, 19845833

Compound: MANGANESE
